Organism: Homo sapiens
Source: ChEA3, GTEx co-expression library
Content: the 300 genes whose expression follows the factor's most closely across GTEx samples

Co-expressed genes (300):
USHBP1 CLEC14A EGFL7 HSPA12B ADCY4 CDH5 MMRN2 ARHGEF15 AVPR2 KANK3 NHERF2 ECSCR PKN3 RAMP2 TIE1 PDGFB DIPK2B TMEM88 SHE MEOX1 RASIP1 NOTCH4 TCF15 CYYR1 VWF
FGD5 FAM110D ROBO4 TEK CD34 EMCN BCL6B TAMALIN MYCT1 GNG11 ESAM ENG CYGB RAMP3 GJA4 SOX17 F8 PTPRB ARHGAP31 TMEM204 ARAP3 DLL4 ZNF366 COX4I2 PCDH12
PLXND1 HID1-AS1 ADGRF5 SPAAR AFAP1L1 PIK3R3 NEURL1B ADGRL4 STARD8 KDR EBF3 TINAGL1 THSD1 GARRE1 CD93 APOL3 KIF26A ANO2 S1PR1 TNS2 NES GPR4 ID1 RHOJ CD300LG
RIPOR1 LDB2 PEAR1 LRRC32 FAM162B BTNL9 PTPRM DOCK6 TMEM255B HIC1 SCARF1 C1QTNF5 NOSTRIN CASKIN2 TM4SF18 SEMA3G REM1 CAVIN2 LCN6 CAV2 FZD4 FAM241A FLT1 ACVRL1 PALMD
TMEM273 CFD SH2D3C TSPAN4 SHROOM4 RAPGEF3 CD36 GIMAP8 LRRC77P GIMAP6 CLEC3B PLAC9 ERG GIMAP7 PCAT19 LRRC8C CDC37 ARHGAP29 TIMP3 LHFPL6 COL15A1 SLFN11 EBF2 HTRA3 A4GALT
NRP1 SNAI1 APOLD1 PKD1L1 AQP7 VEGFB FLT4 LHX6 SMAD6 IL3RA LINC01140 DLC1 TMEM44 C14orf180 NOS3 GSN DUSP6 VAMP5 NFIB FAM124B TGFBR2 ELK3 PODXL TCF7L1 C1QTNF9
EFNB2 ID3 EFNB1 KCNJ8 MIER2 SELP FRMD3 RBMS2 STOM KCTD12 MOCS1 ICAM2 ANGPTL2 MYO1C TNFAIP1 GIMAP5 LINC02237 TIMP4 SLC12A4 CLDN5 GRK5 JAM2 ADAMTS15 PPARG PHLDB1
PRXL2C GGT5 PZP2P ADAM15 SPRY4 CALHM2 ABLIM3 RHOC RAI2 CAVIN1 LPL KLF2 CXCL12 TEAD2 TMEM109 GPAT2 TNXB PLEKHG1 CLIC2 EHD2 WNT11 EPHB4 HYAL2 LINC01929 CALCRL
HDAC7 ADCY6 TM4SF1 MAP3K6 TRIOBP PNPLA2 CRIP2 ABCA9 IFI27 LCN10 ZNF792 GIMAP1 EVA1C RAMP2-AS1 HEG1 TCF4 EHD4 ITGA7 BMP6 ANKRD29 PML LINC01537 IGF2 NPR1 SH2B3
NEDD9 LIFR EBF1 ETS1 VEGFC TNNI3 RBP7 CLEC1A COL5A3 CEP250 ITM2A GATA2 COL4A1 NR1H3 PLPP1 MEOX2 CAV1 SLC66A1LP FGF18 LINC02202 PODN EPB41L4A SPRY1 RHNO1 TLNRD1
TCIM PDGFRB SRPX SCRN2 LAMB2 AIFM2 MT-CYB LINC01915 METTL6 STING1 SPRY2 EGFLAM PEX11B PABPC4L RGS3 MSX1 RBMS3 CDC42EP2 PTPN12 SLC5A4 HEY1 STEAP4 IL15RA H19 PLVAP
FADS3 LINC00028 SOX13 SELENON HIPK3 AQP1 NOD1 C1QTNF1 ARL15 LAMA2 SLCO4A1 SOX7 MAP3K11 RIN2 CD81 MYL3 MGLL CPNE8 ACKR1 EFCC1 SCARA5 SIPA1L1 TRARG1 PLXDC1 RHOQ

Transcription factor: SOX18 (SRY-box transcription factor 18)
